# nucleosome binding

Organism: Homo sapiens
Source: miEAA, miRPathDB GO Molecular function mature

microRNAs (19):
hsa-let-7a-2-3p hsa-let-7c-3p hsa-let-7g-3p hsa-miR-1-5p hsa-miR-100-5p hsa-miR-107 hsa-miR-363-3p hsa-miR-3654 hsa-miR-367-3p hsa-miR-3688-3p hsa-miR-4261 hsa-miR-490-5p hsa-miR-493-5p hsa-miR-495-3p hsa-miR-548o-3p hsa-miR-5692a hsa-miR-7-1-3p hsa-miR-7-2-3p hsa-miR-99b-5p
